microRNA set: Pomk
Species: Mus musculus
Database: miEAA, miRTarBase mature

microRNAs (12):
- mmu-miR-15a-5p
- mmu-miR-15b-5p
- mmu-miR-16-5p
- mmu-miR-1906
- mmu-miR-1907
- mmu-miR-195a-5p
- mmu-miR-24-3p
- mmu-miR-3106-5p
- mmu-miR-322-5p
- mmu-miR-497a-5p
- mmu-miR-5110
- mmu-miR-677-5p
